Organism: Homo sapiens
Source: Human Protein Atlas

Genes (3):
- IGLC2 (immunoglobulin lambda constant 2)
- IGKV1-33 (immunoglobulin kappa variable 1-33)
- IGLC3 (immunoglobulin lambda constant 3 (Kern-Oz+ marker))

Gene class: Bence-Jones protein
